Organism: Mus musculus
Source: CellMarker 2.0
Tissue: Limb bud
Condition: normal

Marker genes (1):
- Hoxa11 (homeobox A11): experiment (PMID 35027568)

Cell type: Medial limb bud cell, Limb bud
Papers: Modeling uniquely human gene regulatory function via targeted humanization of the mouse genome. Nature communications 2022 (PMID 35027568)
